# PMC5728719-elife-28415-fig2-data1.xlsx-11 Front V 15 Trailer DE Dn txt-Name

Organism: Homo sapiens
Source: Enrichr library Rummagene signatures
Set type: gene sets mined from supplementary tables of open-access papers
Resource: https://rummagene.com/

Labelled down (223):
ABCA13, ABHD3, ABI3BP, ACACB, ADAMTS13, ADAMTS2, AGTR2, AIF1L, AMIGO3, APBB1IP, AQP5, AR, AREG, ARID5B, ASB11, ASIC4, ATP12A, BAIAP2L2, BARX1, BCL2L15, BEST3, BPIFB3, BRDT, BRICD5, C1QTNF6,
CACNG4, CALCA, CALD1, CALHM5, CAVIN1, CBFA2T3, CBX7, CCDC170, CD8A, CDH12, CERKL, CHGA, CHRNA10, CHRNA3, CHRNB4, CITED4, CLMP, CLVS2, CNMD, COL19A1, COL25A1, CORIN, CPEB2, CPED1, CR1,
CR1L, CRP, CRYBA4, CRYBB1, CSRP2, CTTNBP2NL, DLX1, DND1, DSCAM, EBF3, EFHB, ELAVL2, ELAVL4, EMILIN3, ENDOD1, EPN3, FAM20A, FES, FGF16, FGF20, FGF5, FLI1, FOXN4, FOXO1, FRMPD1,
FSCN2, FSTL5, GABRE, GABRR3, GADL1, GAL, GALNT9, GDF5, GFRAL, GGT7, GNA14, GNG13, GPD1, GPR20, GPR88, HCN4, HEG1, HS3ST5, HYDIN, IL2RG, INHA, ISL1, ISM1, KCNH7, KCNJ2,
KCNK3, KIF19, KLHL40, LAD1, LAMB2, LCAT, LECT2, LIPI, LMOD1, LOX, LPAR3, LRRC17, LRRC52, MAB21L2, MAT1A, MEP1B, MGAT4C, MLLT11, MMD2, MYO1H, MYOM2, MYT1, NANOS1, NEFH, NEFL,
NEUROD1, NEUROD4, NFAM1, NHLH1, NME1, NOL4, NRG2, NRIP3, NRN1, NYAP2, OLFML2B, OPN3, OSTN, OTX2, PALMD, PARD6A, PCARE, PCDHA11, PCP4, PENK, PJVK, PKD1L3, PLCXD1, PLEKHG5, POU4F3,
PPP1R17, PPP2R2C, PRDM12, PRDM8, PRRX1, PRRX2, RAB25, RAMP2, RASAL3, RASD1, RERG, RGS3, RGSL1, RIPOR2, RSAD2, RXFP1, SACK1F, SAMSN1, SATB2, SBK1, SCN4B, SFRP5, SHOC1, SHOX2, SKAP1,
SLC34A2, SLC46A3, SLC4A9, SLC6A1, SLC7A14, SLITRK6, SNAI1, SNTA1, SPHKAP, SRL, SRMS, SRRM3, SSPN, SSTR3, ST18, STARD10, STMN4, STOM, SUSD5, SYNDIG1L, SYNPO2, SYT4, TAGLN3, TBC1D8, TFPI2,
TLR4, TLX2, TMEM163, TMEM45A, TNNI2, TRAPPC3L, TRIM27, TRPC7, TRPV3, TSGA10, UNC5A, USH1G, VEGFD, VIL1, VSIG4, WDFY4, WDR17, WFDC1, WFIKKN2, XRRA1, ZBTB20, ZMAT4, ZNF536

Study: PMC5728719
